# MMP1

Organism: Homo sapiens
Source: Harmonizome dataset Pathway Commons Protein-Protein Interactions
Set type: interacting protein
Association: protein-protein associations from low-throughput or high-throughput protein-protein interaction data
Measurement: association by data aggregation

matrix metallopeptidase 1. Proteins of the matrix metalloproteinase (MMP) family are involved in the breakdown of extracellular matrix in normal physiological processes, such as embryonic development, reproduction, and tissue remodeling, as well as in disease processes, such as arthritis and metastasis. Most MMP's are secreted as inactive proproteins which are activated when cleaved by extracellular proteinases. This gene encodes a secreted enzyme which breaks down the interstitial collagens, types I, II, and III. The gene is part of a cluster of MMP genes which localize to chromosome 11q22.3. Alternative splicing results in multiple transcript variants.[provided by RefSeq, Mar 2009] (NCBI Entrez Gene Database, 4312)

Genes (39):
MMP9, ITGA2, LPA, F2R, TIMP1, MMP2, ELANE, PRSS2, KLKB1, CDH1, TNFSF11, BCAN, ACAN, CD44, TPSAB1, CCL2, CCL13, IGFBP3, SOX8, TFPI, IGF2, PRSS1, CMA1, SDC1, IGF1,
BSG, CCL7, MMP11, PLG, COL2A1, UBC, SERPINA3, MMP7, CTSG, CDH3, NID1, MMP3, IGFALS, MMP10

Link: http://www.ncbi.nlm.nih.gov/gene/4312
